Organism: Homo sapiens
Source: Enrichr library CellMarker 2024
Set type: marker genes of a cell type
Resource: http://bio-bigdata.hrbmu.edu.cn/CellMarker/

Genes (45):
- APOE (apolipoprotein E)
- C1QB (complement C1q B chain)
- C1QC (complement C1q C chain)
- CCL2 (C-C motif chemokine ligand 2)
- CCR2 (C-C motif chemokine receptor 2)
- CCR5 (C-C motif chemokine receptor 5)
- CD14 (CD14 molecule)
- CD163 (CD163 molecule)
- CD200R1 (CD200 receptor 1)
- CD33 (CD33 molecule)
- CD4 (CD4 molecule)
- CD40 (CD40 molecule)
- CD63 (CD63 molecule)
- CD68 (CD68 molecule)
- CD80 (CD80 molecule)
- CD86 (CD86 molecule)
- CEL (carboxyl ester lipase)
- CSF1 (colony stimulating factor 1)
- CSF1R (colony stimulating factor 1 receptor)
- CXCL10 (C-X-C motif chemokine ligand 10)
- CXCL11 (C-X-C motif chemokine ligand 11)
- CXCL2 (C-X-C motif chemokine ligand 2)
- CXCL9 (C-X-C motif chemokine ligand 9)
- FCER2 (Fc epsilon receptor II)
- FCGR1A (Fc gamma receptor Ia)
- FCGR2A (Fc gamma receptor IIa)
- FCGR3A (Fc gamma receptor IIIa)
- FUT4 (fucosyltransferase 4)
- GPNMB (glycoprotein nmb)
- HLA-DRA (major histocompatibility complex, class II, DR alpha)
- ITGAM (integrin subunit alpha M)
- LAMP2 (lysosome associated membrane protein 2)
- MARCO (macrophage receptor with collagenous structure)
- MERTK (MER proto-oncogene, tyrosine kinase)
- MRC1 (mannose receptor C-type 1)
- MSR1 (macrophage scavenger receptor 1)
- PTPRC (protein tyrosine phosphatase receptor type C)
- SIGLEC1 (sialic acid binding Ig like lectin 1)
- SPI1 (Spi-1 proto-oncogene)
- SPP1 (secreted phosphoprotein 1)
- TLR2 (toll like receptor 2)
- TLR4 (toll like receptor 4)
- TNFSF18 (TNF superfamily member 18)
- TREM1 (triggering receptor expressed on myeloid cells 1)
- TREM2 (triggering receptor expressed on myeloid cells 2)

Gene list: Macrophage Undefined Human
